# Selenium Deficiency

Organism: Homo sapiens
Source: Harmonizome dataset DisGeNET Gene-Disease Associations
Set type: disease
Association: gene-disease associations curated from genetic association studies
Measurement: genetic association by data aggregation from genome-wide association and other genetic association studies

Genes (40):
ACE, ALB, BCL2, BGN, CASP3, CASP9, COMT, CXCL8, DCN, DRD4, FKBP4, GPR132, GPX1, GPX3, GPX4, ICAM1, IL1A, IL1B, IL6, MAPK8, MEGF8, NOS3, OSR1, PDCD1, PTGS2,
SECISBP2, SELENOH, SELENOP, SELENOT, SELENOV, SELENOW, SLC6A4, SOD1, STAT3, TLR2, TNF, TNFRSF1B, TXN, TXNRD1, VTA1

Link: https://www.disgenet.org/browser/0/1/0/C0238421
